Gene list: CAMA1 BREAST
Species: Homo sapiens
Database: Enrichr library Cancer Cell Line Encyclopedia
Set type: genes highly expressed in a cancer cell line relative to other lines
Resource: https://portals.broadinstitute.org/ccle/home

Genes (142):
- SEPTIN8
- ABCC11 (ATP binding cassette subfamily C member 11)
- ADAMTS19 (ADAM metallopeptidase with thrombospondin type 1 motif 19)
- ADRA2A (adrenoceptor alpha 2A)
- ALDH3B2 (aldehyde dehydrogenase 3 family member B2)
- ANKRD30A (ankyrin repeat domain 30A)
- ANKRD30B (ankyrin repeat domain 30B)
- AR (androgen receptor)
- ARHGEF37 (Rho guanine nucleotide exchange factor 37)
- B4GALNT2 (beta-1,4-N-acetyl-galactosaminyltransferase 2 (SID blood group))
- BPIFA4P (BPI fold containing family A member 4, pseudogene)
- C5AR2 (complement C5a receptor 2)
- CARD14 (caspase recruitment domain family member 14)
- CARNS1 (carnosine synthase 1)
- CASC16 (cancer susceptibility 16)
- CBLN2 (cerebellin 2 precursor)
- CCDC87 (coiled-coil domain containing 87)
- CCR8 (C-C motif chemokine receptor 8)
- CDH10 (cadherin 10)
- CDSN (corneodesmosin)
- CES4A (carboxylesterase 4A)
- CLSTN2 (calsyntenin 2)
- CRABP1 (cellular retinoic acid binding protein 1)
- CREB3L4 (cAMP responsive element binding protein 3 like 4)
- CRYM (crystallin mu)
- CSAD (cysteine sulfinic acid decarboxylase)
- CYP4B1 (cytochrome P450 family 4 subfamily B member 1)
- CYP4F22 (cytochrome P450 family 4 subfamily F member 22)
- CYP4F8 (cytochrome P450 family 4 subfamily F member 8)
- CYP4Z2P (cytochrome P450 family 4 subfamily Z member 2, pseudogene)
- DDX20 (DEAD-box helicase 20)
- DEFB132 (defensin beta 132)
- DEGS2 (delta 4-desaturase, sphingolipid 2)
- DIO1 (iodothyronine deiodinase 1)
- DNAJC1 (DnaJ heat shock protein family (Hsp40) member C1)
- DSCAM-AS1 (DSCAM antisense RNA 1)
- DYNLRB2 (dynein light chain roadblock-type 2)
- EFHD1 (EF-hand domain family member D1)
- ELAPOR1 (endosome-lysosome associated apoptosis and autophagy regulator 1)
- ELOVL2 (ELOVL fatty acid elongase 2)
- ERBB4 (erb-b2 receptor tyrosine kinase 4)
- ETNK2 (ethanolamine kinase 2)
- F7 (coagulation factor VII)
- FABP7 (fatty acid binding protein 7)
- FGFR4 (fibroblast growth factor receptor 4)
- FLJ40852
- FREM2 (FRAS1 related extracellular matrix 2)
- GABRA6 (gamma-aminobutyric acid type A receptor subunit alpha6)
- GATA3 (GATA binding protein 3)
- GDAP2 (ganglioside induced differentiation associated protein 2)
- GDPD3 (glycerophosphodiester phosphodiesterase domain containing 3)
- GHR (growth hormone receptor)
- GNAI3 (G protein subunit alpha i3)
- GNAT2 (G protein subunit alpha transducin 2)
- GNMT (glycine N-methyltransferase)
- GOLGA7 (golgin A7)
- GON4L (gon-4 like)
- GPC5 (glypican 5)
- GREB1L (GREB1 like retinoic acid receptor coactivator)
- GRIK1-AS2 (GRIK1 antisense RNA 2)
- GUCY1B2 (guanylate cyclase 1 soluble subunit beta 2 (pseudogene))
- GUCY2D (guanylate cyclase 2D, retinal)
- H2BC14 (H2B clustered histone 14)
- H4C8 (H4 clustered histone 8)
- HARS2 (histidyl-tRNA synthetase 2, mitochondrial)
- HCG18 (HLA complex group 18)
- HEATR4 (HEAT repeat containing 4)
- IGFBP5 (insulin like growth factor binding protein 5)
- IGSF5 (immunoglobulin superfamily member 5)
- IL20 (interleukin 20)
- INPP5J (inositol polyphosphate-5-phosphatase J)
- INSYN1 (inhibitory synaptic factor 1)
- IRX5 (iroquois homeobox 5)
- ISOC1 (isochorismatase domain containing 1)
- ITPK1-AS1 (ITPK1 antisense RNA 1)
- KCNE2 (potassium voltage-gated channel subfamily E regulatory subunit 2)
- KDM4B (lysine demethylase 4B)
- KIFC2 (kinesin family member C2)
- KITLG (KIT ligand)
- LAMTOR5 (late endosomal/lysosomal adaptor, MAPK and MTOR activator 5)
- LMTK3 (lemur tail kinase 3)
- LOC100288122
- LOC100505960
- LOC100506207 (uncharacterized LOC100506207)
- LOC100506409
- LOC100506930
- LOC100507025
- LOC100507531
- LOC100652904
- LOC339166 (uncharacterized LOC339166)
- LOC401052
- LOC401442 (uncharacterized LOC401442)
- LOC692247
- LRP2 (LDL receptor related protein 2)
- MUCL1 (mucin like 1)
- NCAM2 (neural cell adhesion molecule 2)
- PANK3 (pantothenate kinase 3)
- PARD6B (par-6 family cell polarity regulator beta)
- PCDHA10 (protocadherin alpha 10)
- PGBD4 (piggyBac transposable element derived 4)
- PGR (progesterone receptor)
- PLA2G4C (phospholipase A2 group IVC)
- PPM1J (protein phosphatase, Mg2+/Mn2+ dependent 1J)
- PRLR (prolactin receptor)
- PTCHD1 (patched domain containing 1)
- PVALB (parvalbumin)
- RANBP3L (RAN binding protein 3 like)
- RARA (retinoic acid receptor alpha)
- RNF169 (ring finger protein 169)
- ROR2 (ROR family WNT receptor 2)
- RUSC1 (RUN and SH3 domain containing 1)
- SCGB1D2 (secretoglobin family 1D member 2)
- SCGB2A1 (secretoglobin family 2A member 1)
- SCGB2A2 (secretoglobin family 2A member 2)
- SCIN (scinderin)
- SCP2D1 (SCP2 sterol binding domain containing 1)
- SEC14L2 (SEC14 like lipid binding 2)
- SLC24A3 (solute carrier family 24 member 3)
- SOWAHA (sosondowah ankyrin repeat domain family member A)
- SPDEF (SAM pointed domain containing ETS transcription factor)
- SPOPL (speckle type BTB/POZ protein like)
- SPTSSB (serine palmitoyltransferase small subunit B)
- SSTR2 (somatostatin receptor 2)
- TENT5B (terminal nucleotidyltransferase 5B)
- TFF1 (trefoil factor 1)
- THRSP (thyroid hormone responsive)
- TMEM167B (transmembrane protein 167B)
- TPRN (taperin)
- TRIL (TLR4 interactor with leucine rich repeats)
- TRIM45 (tripartite motif containing 45)
- TRPS1 (transcriptional repressor GATA binding 1)
- VTCN1 (V-set domain containing T cell activation inhibitor 1)
- XRRA1 (X-ray radiation resistance associated 1)
- ZDHHC8BP (ZDHHC8B, pseudogene)
- ZFP2 (ZFP2 zinc finger protein)
- ZG16 (zymogen granule protein 16)
- ZNF425 (zinc finger protein 425)
- ZNF552 (zinc finger protein 552)
- ZNF555 (zinc finger protein 555)
- ZNF615 (zinc finger protein 615)
- ZNF778 (zinc finger protein 778)
- ZNF835 (zinc finger protein 835)
